Organism: Mus musculus
Source: MSigDB 2026.2.Mm, GO biological process

Members (144):
- Ptger3 (prostaglandin E receptor 3 (subtype EP3))
- Serpine2 (serine (or cysteine) peptidase inhibitor, clade E, member 2)
- Wwp2 (WW domain containing E3 ubiquitin protein ligase 2)
- Ppp3r2 (protein phosphatase 3, regulatory subunit B, alpha isoform (calcineurin B, type II))
- Cab39 (calcium binding protein 39)
- Gpr35 (G protein-coupled receptor 35)
- Nos3 (nitric oxide synthase 3, endothelial cell)
- Commd1 (COMM domain containing 1)
- Hcrt (hypocretin)
- Tlr9 (toll-like receptor 9)
- Hamp2 (hepcidin antimicrobial peptide 2)
- Pten (phosphatase and tensin homolog)
- Kel (Kell metallo-endopeptidase)
- Grk6 (G protein-coupled receptor kinase 6)
- Rgs4 (regulator of G-protein signaling 4)
- Gnaq (guanine nucleotide binding protein, alpha q polypeptide)
- B2m (beta-2 microglobulin)
- Stk39 (serine/threonine kinase 39)
- Plcb4 (phospholipase C, beta 4)
- Kcnrg (potassium channel regulator)
- Prkg2 (protein kinase, cGMP-dependent, type II)
- Atp1a2 (ATPase, Na+/K+ transporting, alpha 2 polypeptide)
- Arln (allregulin)
- Stc1 (stanniocalcin 1)
- Wnk2 (WNK lysine deficient protein kinase 2)
- Kcne5 (potassium voltage-gated channel subfamily E regulatory subunit 5)
- Slc26a5 (solute carrier family 26, member 5)
- Ptk2b (PTK2 protein tyrosine kinase 2 beta)
- Cacnb3 (calcium channel, voltage-dependent, beta 3 subunit)
- Ntsr1 (neurotensin receptor 1)
- Tgfb2 (transforming growth factor, beta 2)
- Hk1 (hexokinase 1)
- Usp2 (ubiquitin specific peptidase 2)
- Dysf (dysferlin)
- Pxk (PX domain containing serine/threonine kinase)
- Wnk4 (WNK lysine deficient protein kinase 4)
- Eppin (epididymal peptidase inhibitor)
- Kcne2 (potassium voltage-gated channel, Isk-related subfamily, gene 2)
- Nos1 (nitric oxide synthase 1, neuronal)
- Park7 (Parkinson disease (autosomal recessive, early onset) 7)
- Hsd3b6 (hydroxy-delta-5-steroid dehydrogenase, 3 beta- and steroid delta-isomerase 6)
- Zfas1 (zinc finger, NFX1-type containing 1, antisense RNA 1)
- Spink1 (serine peptidase inhibitor, Kazal type 1)
- Fgf12 (fibroblast growth factor 12)
- Camk2d (calcium/calmodulin-dependent protein kinase II, delta)
- Nedd4 (neural precursor cell expressed, developmentally down-regulated 4)
- Trpv1 (transient receptor potential cation channel, subfamily V, member 1)
- Adcyap1 (adenylate cyclase activating polypeptide 1)
- Fkbp1b (FK506 binding protein 1b)
- Ucp2 (uncoupling protein 2 (mitochondrial, proton carrier))
- Hrh3 (histamine receptor H3)
- Atp7a (ATPase, copper transporting, alpha polypeptide)
- Bcl2 (B cell leukemia/lymphoma 2)
- Kcne3 (potassium voltage-gated channel, Isk-related subfamily, gene 3)
- Rgs9 (regulator of G-protein signaling 9)
- Crhr2 (corticotropin releasing hormone receptor 2)
- Akap5 (A kinase anchor protein 5)
- Wnk3 (WNK lysine deficient protein kinase 3)
- Kcna5 (potassium voltage-gated channel, shaker-related subfamily, member 5)
- Maob (monoamine oxidase B)
- Gopc (golgi associated PDZ and coiled-coil motif containing)
- Ppp3r1 (protein phosphatase 3, regulatory subunit B, alpha isoform (calcineurin B, type I))
- Mcub (mitochondrial calcium uniporter dominant negative beta subunit)
- Cd300a (CD300A molecule)
- Bin1 (bridging integrator 1)
- Fbxo11 (F-box protein 11)
- Ubr3 (ubiquitin protein ligase E3 component n-recognin 3)
- Ank3 (ankyrin 3, epithelial)
- Ace (angiotensin I converting enzyme)
- Kcnq1 (potassium voltage-gated channel, subfamily Q, member 1)
- Snx27 (sorting nexin family member 27)
- Fxyd2 (FXYD domain-containing ion transport regulator 2)
- Calm3 (calmodulin 3)
- Drd3 (dopamine receptor D3)
- Prkce (protein kinase C, epsilon)
- Crbn (cereblon)
- Ubqln1 (ubiquilin 1)
- Mtor (mechanistic target of rapamycin kinase)
- Kcnab1 (potassium voltage-gated channel, shaker-related subfamily, beta member 1)
- Mrln (myoregulin)
- Kcne1 (potassium voltage-gated channel, Isk-related subfamily, member 1)
- Hsd3b3 (hydroxy-delta-5-steroid dehydrogenase, 3 beta- and steroid delta-isomerase 3)
- Atf4 (activating transcription factor 4)
- Gnao1 (guanine nucleotide binding protein, alpha O)
- Htr7 (5-hydroxytryptamine (serotonin) receptor 7)
- Mtnr1b (melatonin receptor 1B)
- Calm2 (calmodulin 2)
- Calm1 (calmodulin 1)
- Cabp1 (calcium binding protein 1)
- Cnr1 (cannabinoid receptor 1)
- Erln (endoregulin)
- Actn2 (actinin alpha 2)
- Agrn (agrin)
- Calca (calcitonin/calcitonin-related polypeptide, alpha)
- Sestd1 (SEC14 and spectrin domains 1)
- Tmbim6 (transmembrane BAX inhibitor motif containing 6)
- Iscu (iron-sulfur cluster assembly enzyme)
- Inpp5k (inositol polyphosphate 5-phosphatase K)
- Kcnh2 (potassium voltage-gated channel, subfamily H (eag-related), member 2)
- Hes1 (hes family bHLH transcription factor 1)
- Pacsin3 (protein kinase C and casein kinase substrate in neurons 3)
- Ppp3cc (protein phosphatase 3, catalytic subunit, gamma isoform)
- Vip (vasoactive intestinal polypeptide)
- Cbarp (calcium channel, voltage-dependent, beta subunit associated regulatory protein)
- Gsto1 (glutathione S-transferase omega 1)
- Mmp9 (matrix metallopeptidase 9)
- Ppp3cb (protein phosphatase 3, catalytic subunit, beta isoform)
- Slc30a1 (solute carrier family 30 (zinc transporter), member 1)
- Ahr (aryl-hydrocarbon receptor)
- Cav1 (caveolin 1, caveolae protein)
- Fmr1 (fragile X messenger ribonucleoprotein 1)
- Osr1 (odd-skipped related transcription factor 1)
- Epo (erythropoietin)
- Nedd4l (neural precursor cell expressed, developmentally down-regulated gene 4-like)
- Hrc (histidine rich calcium binding protein)
- Htr2a (5-hydroxytryptamine (serotonin) receptor 2A)
- Pcsk9 (proprotein convertase subtilisin/kexin type 9)
- Cacna1f (calcium channel, voltage-dependent, alpha 1F subunit)
- Sln (sarcolipin)
- Ppp3ca (protein phosphatase 3, catalytic subunit, alpha isoform)
- Vdac1 (voltage-dependent anion channel 1)
- Htr1b (5-hydroxytryptamine (serotonin) receptor 1B)
- Map3k7 (mitogen-activated protein kinase kinase kinase 7)
- Tgfb1 (transforming growth factor, beta 1)
- Casq2 (calsequestrin 2)
- Nherf1 (NHERF family PDZ scaffold protein 1)
- Fcrl5 (Fc receptor-like 5)
- Ywhae (tyrosine 3-monooxygenase/tryptophan 5-monooxygenase activation protein, epsilon polypeptide)
- Wnk1 (WNK lysine deficient protein kinase 1)
- Icam1 (intercellular adhesion molecule 1)
- Ywhaq (tyrosine 3-monooxygenase/tryptophan 5-monooxygenase activation protein theta)
- Pkd2 (polycystin 2, transient receptor potential cation channel)
- Oprl1 (opioid receptor-like 1)
- Cav3 (caveolin 3)
- Trdn (triadin)
- Best3 (bestrophin 3)
- Rem1 (rad and gem related GTP binding protein 1)
- Pik3c2a (phosphatidylinositol-4-phosphate 3-kinase catalytic subunit type 2 alpha)
- Pln (phospholamban)
- Ptgs2 (prostaglandin-endoperoxide synthase 2)
- Hamp (hepcidin antimicrobial peptide)
- Akt1 (Akt serine/threonine kinase 1)
- Pawr (pro-apoptotic WT1 regulator)
- Hsd3b2 (hydroxy-delta-5-steroid dehydrogenase, 3 beta- and steroid delta-isomerase 2)

Gene list: GOBP_NEGATIVE_REGULATION_OF_MONOATOMIC_ION_TRANSPORT
negative regulation of monoatomic ion transport
Exact source: GO:0043271
